Organism: Sus scrofa
Source: Gene Ontology annotations
Aspect: cellular component
Evidence codes: IEA electronic annotation

Genes annotated directly (2):
- ETFB: part of, IEA
- ETFA: part of, IEA

GO term: electron transfer flavoprotein complex
A protein complex facilitating the electron transfer from an acyl-CoA molecule to ubiquinone via its flavin adenine dinucleotide (FAD) cofactor. Usually contains an alpha and a beta subunit and the structural cofactor adenosine monophosphate (AMP). Part of a system that oxidizes an acyl-CoA molecule and reduces ubiquinone and other acceptors in the electron transport system.
Identifier: GO:0045251
Synonyms: ETF complex
Parent terms: is a protein-containing complex; part of cytoplasm
